microRNA set: SCAMP1
Species: Homo sapiens
Database: miEAA, NPInter precursor

microRNAs (7):
hsa-mir-137, hsa-mir-194-2, hsa-mir-196a-2, hsa-mir-320a, hsa-mir-448, hsa-mir-6807, hsa-mir-6838
